toxic shock syndrome
Homo sapiens, Alliance of Genome Resources disease annotations

A commensal bacterial infectious disease that results in infection, has material basis in Streptococcus pyogenes or has material basis in Staphylococcus aureus, which produce toxins that are absorbed systemically and produce the systemic manifestations. The infection has symptom fever, has symptom rash, has symptom hypotension, has symptom multiorgan failure, has symptom desquamation, has symptom vomiting, has symptom diarrhea, has symptom headache, and has symptom nonfocal neurologic abnormalities.

Identifier: DOID:14115
Synonyms: toxic shock; toxic shock syndromes; TSS
Parent terms: is a commensal bacterial infectious disease; is a Sepsis
Evidence codes: IAGP association of genotype and phenotype; IDA direct assay; IEA electronic annotation; IEP expression pattern; IMP mutant phenotype

Associated genes (44):
- A2M (alpha-2-macroglobulin): implicated via orthology, IEA based on A2m (Rno)
- ACE (angiotensin I converting enzyme): implicated, IAGP PMID:28336767
- ADM (adrenomedullin): implicated via orthology, IEA based on Adm (Rno)
- ADRB2 (adrenoceptor beta 2): implicated, IAGP PMID:19850944; IDA PMID:16076286
- CCKBR (cholecystokinin B receptor): marker via orthology, IEA based on Cckbr (Rno)
- CCL2 (C-C motif chemokine ligand 2): marker, IEP PMID:28834779
- CD274 (CD274 molecule): marker, IEP PMID:26063974; IEP PMID:29702526
- ELANE (elastase, neutrophil expressed): implicated via orthology, IEA based on Elane (Rno)
- ENO2 (enolase 2): marker via orthology, IEA based on Eno2 (Rno)
- F2 (coagulation factor II, thrombin): marker, IEP PMID:2788582
- GRK2 (G protein-coupled receptor kinase 2): marker, IEP PMID:24465168
- HLA-DRA (major histocompatibility complex, class II, DR alpha): marker, IEP PMID:15644645; IEP PMID:17568330
- HLA-DRB1 (major histocompatibility complex, class II, DR beta 1): marker, IEP PMID:15644645
- HMOX1 (heme oxygenase 1): implicated via orthology, IEA based on Hmox1 (Rno)
- HSPA1B (heat shock protein family A (Hsp70) member 1B): implicated, IAGP PMID:12771604
- IDO1 (indoleamine 2,3-dioxygenase 1): marker, IEP PMID:21765346
- IFNG (interferon gamma): marker, IEP PMID:25403265
- IL10 (interleukin 10): marker, IEP PMID:25403265 | implicated, IDA PMID:12117955
- IL19 (interleukin 19): marker, IEP PMID:18246602
- IL1RN (interleukin 1 receptor antagonist): implicated, IMP PMID:15516267; IAGP PMID:23014359
- MBL2 (mannose binding lectin 2): implicated, IAGP PMID:17202308
- MC2R (melanocortin 2 receptor): marker via orthology, IEA based on Mc2r (Rno)
- MIF (macrophage migration inhibitory factor): implicated via orthology, IEA based on Mif (Rno)
- MIR155 (microRNA 155): marker, IEP PMID:29979224
- MIR494 (microRNA 494): marker, IEP PMID:30783439
- MT-ND1 (mitochondrially encoded NADH dehydrogenase 1): implicated, IAGP PMID:19487983
- NFKBIA (NFKB inhibitor alpha): marker via orthology, IEA based on Nfkbia (Rno)
- NOS2 (nitric oxide synthase 2): implicated via orthology, IEA based on Nos2 (Rno)
- NPPC (natriuretic peptide C): marker, IEP PMID:8117275
- PDCD1 (programmed cell death 1): marker, IEP PMID:26063974; IEP PMID:29702526
- PROC (protein C, inactivator of coagulation factors Va and VIIIa): implicated, IDA PMID:21850534
- PTX3 (pentraxin 3): marker, IEP PMID:30687307
- REN (renin): marker, IEP PMID:31723628
- SELL (selectin L): marker via orthology, IEA based on Sell (Rno)
- SERPINC1 (serpin family C member 1): implicated, IDA PMID:16732381
- SERPINE1 (serpin family E member 1): implicated, IAGP PMID:20429897
- SERPINF1 (serpin family F member 1): marker, IEP PMID:6158114
- SERPING1 (serpin family G member 1): implicated, IDA PMID:8172580
- SFTPB (surfactant protein B): implicated, IAGP PMID:15190959
- TBXA2R (thromboxane A2 receptor): implicated via orthology, IEA based on Tbxa2r (Rno)
- TFPI (tissue factor pathway inhibitor): implicated, IDA PMID:11776329
- THPO (thrombopoietin): marker, IEP PMID:20467749
- TNF (tumor necrosis factor): marker via orthology, IEA based on Tnf (Rno)
- TREM1 (triggering receptor expressed on myeloid cells 1): marker, IEP PMID:24465168
